Vitreoretinopathy
Homo sapiens, Human Phenotype Ontology gene annotations

Ocular abnormality characterized by premature degeneration of the vitreous and the retina that may be associated with increased risk of retinal detachment.

Identifier: HP:0007773
Synonyms: Vitreoretinal abnormality; Vitreoretinal degeneration
Parent terms: is a Abnormal vitreous humor morphology
Child terms with annotated genes: Degenerative vitreoretinopathy (5); Snowflake vitreoretinal degeneration (1); Exudative vitreoretinopathy (9); Peripheral vitreoretinal degeneration (1)

Genes with this phenotype in their diseases (18):
- CAPN5 (calpain 5): CAPN5-related vitreoretinopathy (OMIM:193235)
- COL11A1 (collagen type XI alpha 1 chain): Marshall syndrome (OMIM:154780); Marshall syndrome (ORPHA:560, frequent)
- COL18A1 (collagen type XVIII alpha 1 chain): Knobloch syndrome 1 (OMIM:267750, 18/20); Knobloch syndrome (ORPHA:1571, frequent)
- COL2A1 (collagen type II alpha 1 chain): Kniest dysplasia (ORPHA:485, very frequent); spondyloepiphyseal dysplasia congenita (OMIM:183900); Stickler syndrome type 1 (OMIM:108300, 25/25)
- COL9A1 (collagen type IX alpha 1 chain): Autosomal recessive Stickler syndrome (ORPHA:250984, frequent)
- COL9A2 (collagen type IX alpha 2 chain): Stickler syndrome, type 5 (OMIM:614284, 8/8); Autosomal recessive Stickler syndrome (ORPHA:250984, frequent)
- COL9A3 (collagen type IX alpha 3 chain): Autosomal recessive Stickler syndrome (ORPHA:250984, frequent)
- CRB1 (crumbs cell polarity complex component 1): pigmented paravenous retinochoroidal atrophy (OMIM:172870)
- CTNNB1 (catenin beta 1): Familial exudative vitreoretinopathy (ORPHA:891, obligate)
- FZD4 (frizzled class receptor 4): Familial exudative vitreoretinopathy (ORPHA:891, obligate)
- LOXL3 (lysyl oxidase like 3): Autosomal recessive Stickler syndrome (ORPHA:250984, frequent)
- LRP5 (LDL receptor related protein 5): Familial exudative vitreoretinopathy (ORPHA:891, obligate); osteoporosis-pseudoglioma syndrome (OMIM:259770)
- NDP (norrin cystine knot growth factor NDP): Familial exudative vitreoretinopathy (ORPHA:891, obligate)
- NR2E3 (nuclear receptor subfamily 2 group E member 3): enhanced S-cone syndrome (OMIM:268100)
- PAK2 (p21 (RAC1) activated kinase 2): Knobloch syndrome 2 (OMIM:618458, 2/2); Knobloch syndrome (ORPHA:1571, frequent)
- TSPAN12 (tetraspanin 12): Familial exudative vitreoretinopathy (ORPHA:891, obligate)
- VCAN (versican): Wagner disease (OMIM:143200)
- ZNF408 (zinc finger protein 408): Familial exudative vitreoretinopathy (ORPHA:891, obligate)

Further genes annotated to more specific terms (6):
- COL11A2 (collagen type XI alpha 2 chain)
- KCNJ13 (potassium inwardly rectifying channel subfamily J member 13)
- P3H2 (prolyl 3-hydroxylase 2)
- ERBB3 (erb-b2 receptor tyrosine kinase 3)
- ITGAV (integrin subunit alpha V)
- BAP1 (BRCA1 associated deubiquitinase 1)
